Organism: Danio rerio
Source: ZFIN single-gene phenotypes, by affected structure or process
Aspect: zebrafish anatomy

Genes whose perturbation gives this phenotype (2):
- fgf10a (fibroblast growth factor 10a): (poorly differentiated) AB + MO3-fgf10a ZDB-PUB-140220-17
- fgf3 (fibroblast growth factor 3): (neurogenesis decreased occurrence) fgf3<t26212/t26212>; nl6Tg ZDB-PUB-140220-17

Phenotype: vagal placode 2
Epibranchial placode that gives rise to vagal ganglion 2.
Identifier: ZFA:0001298
Parent terms: is a epibranchial placode
